GW784307A
Homo sapiens, DSigDB

Evidence: kinase inhibitor profiling, GSK panel

Targets (8):
- LYN (LYN proto-oncogene, Src family tyrosine kinase): 13.71% of control activity at 1uM; 11.94% of control activity at 1uM
- EGFR (epidermal growth factor receptor): 9.38% of control activity at 1uM
- SRC (SRC proto-oncogene, non-receptor tyrosine kinase): 10.28% of control activity at 1uM
- PDGFRA (platelet derived growth factor receptor alpha): 11.23% of control activity at 1uM; 14.53% of control activity at 1uM
- LCK (LCK proto-oncogene, Src family tyrosine kinase): 5.61% of control activity at 1uM
- CDK2 (cyclin dependent kinase 2): 10.08% of control activity at 1uM
- YES1 (YES proto-oncogene 1, Src family tyrosine kinase): 13.99% of control activity at 1uM
- ABL1 (ABL proto-oncogene 1, non-receptor tyrosine kinase): 7.86% of control activity at 0.1uM; 7.74% of control activity at 0.1uM; 6.7% of control activity at 0.1uM; 5.83% of control activity at 0.1uM
